UQCRQ (Homo sapiens): relations recorded in curated interaction databases

UQCRQ interacts with ACAT1 (BioGRID) [PMID 26344197]; AFG3L2 (BioGRID) [PMID 26344197]; ALDH1B1 (BioGRID) [PMID 26344197]; ALDH3A2 (BioGRID) [PMID 26344197]; ANKRD34C (BioGRID) [PMID 31536960]; ATG16L1 (BioGRID) [PMID 30196744]; ATP1A1 (BioGRID) [PMID 26344197]; ATP1B1 (BioGRID) [PMID 26344197]; ATP2A1 (BioGRID) [PMID 33961781]; ATP2A2 (BioGRID) [PMID 26344197]; ATP5F1B (BioGRID) [PMID 31536960]; ATP5F1C (BioGRID) [PMID 26344197, 31536960]; ATP5MF (BioGRID) [PMID 22939629]; ATP5MG (BioGRID) [PMID 26344197]; ATP5PB (BioGRID) [PMID 26344197]; ATP5PD (BioGRID) [PMID 22939629]; ATP6V1A (BioGRID) [PMID 31536960]; BORCS6 (BioGRID) [PMID 33961781]; BPIFA2 (IntAct/BioGRID) [PMID 28514442, 33961781]; BSG (BioGRID) [PMID 34709727]; C15orf48 (BioGRID) [PMID 27499296]; CANX (BioGRID) [PMID 31536960]; CDC73 (IntAct/BioGRID) [PMID 26496610]; CIART (BioGRID) [PMID 33961781]; CLPTM1L (BioGRID) [PMID 22939629].
UQCRQ interacts with CLTC (BioGRID) [PMID 26344197]; COA3 (BioGRID) [PMID 31536960]; CORO1C (BioGRID) [PMID 31536960]; COX4I1 (BioGRID) [PMID 31536960, 33961781]; COX4I2 (BioGRID) [PMID 33961781]; COX6A1 (BioGRID) [PMID 33961781]; COX6B1 (IntAct/BioGRID) [PMID 28514442, 33961781]; COX7A2 (BioGRID) [PMID 31536960]; COX7A2L (IntAct/BioGRID) [PMID 28514442, 31536960, 33961781]; COX7B2 (BioGRID) [PMID 33961781]; COX7C (BioGRID) [PMID 31536960]; CPT2 (BioGRID) [PMID 26344197]; CST1 (IntAct/BioGRID) [PMID 28514442, 33961781]; CST4 (IntAct/BioGRID) [PMID 28514442, 33961781]; CYC1 (BioGRID/HPRD) [PMID 15544925, 31536960, 33961781]; CYSTM1 (BioGRID) [PMID 22939629]; DDOST (BioGRID) [PMID 26344197]; DDRGK1 (BioGRID) [PMID 32807901]; DNAJA1 (BioGRID) [PMID 26186194, 26344197]; DNAJA3 (BioGRID) [PMID 22939629]; EGLN3 (BioGRID) [PMID 26972000]; EIF3F (BioGRID) [PMID 26186194]; ERCC6 (BioGRID) [PMID 31722399]; ERCC8 (IntAct/HPRD) [PMID 16169070]; FAF2 (BioGRID) [PMID 22939629].
UQCRQ interacts with FAM131B (BioGRID) [PMID 33961781]; FBP1 (BioGRID) [PMID 32041737]; FFAR1 (BioGRID) [PMID 33961781]; FTL (BioGRID) [PMID 33961781]; GLB1L3 (BioGRID) [PMID 33961781]; GOLT1B (IntAct/BioGRID) [PMID 26496610]; GPD2 (BioGRID) [PMID 26344197]; HADHA (BioGRID) [PMID 31536960]; HADHB (BioGRID) [PMID 31536960]; HAUS2 (IntAct/BioGRID) [PMID 26496610]; HNF4A (BIND) [PMID 14988562]; HNRNPA1L2 (IntAct/BioGRID) [PMID 26496610]; HSP90B1 (BioGRID) [PMID 31536960]; IGHA1 (IntAct) [PMID 28514442]; IGHA2 (IntAct) [PMID 28514442]; ILVBL (BioGRID) [PMID 26344197]; IMMT (BioGRID) [PMID 26344197, 31536960]; INS (BioGRID) [PMID 32457219]; IQGAP1 (BioGRID) [PMID 26344197]; LAMTOR3 (BioGRID) [PMID 22939629]; LCK (IntAct/BioGRID) [PMID 31980649]; LMAN1 (BioGRID) [PMID 26344197]; LMBR1L (BioGRID) [PMID 31073040]; LRRK2 (IntAct) [PMID 31046837]; MAGEA8 (BioGRID) [PMID 33961781].
UQCRQ interacts with MCU (BioGRID) [PMID 31536960]; MGST3 (BioGRID) [PMID 31536960]; MICOS10 (BioGRID) [PMID 31536960]; MT-CO1 (IntAct/BioGRID) [PMID 28514442]; MT-CO2 (BioGRID) [PMID 31536960]; MT-CYB (IntAct/BioGRID) [PMID 28514442, 33961781]; MTCH2 (BioGRID) [PMID 31536960]; MYZAP (IntAct/BioGRID/HPRD) [PMID 16169070]; NAT8B (BioGRID) [PMID 33961781]; NDUFA10 (BioGRID) [PMID 26344197]; NDUFA2 (BioGRID) [PMID 22939629]; NDUFA4 (BioGRID) [PMID 27499296, 31536960]; NDUFA9 (BioGRID) [PMID 31536960]; NDUFB7 (BioGRID) [PMID 22939629]; NDUFB8 (BioGRID) [PMID 31536960]; NDUFS1 (BioGRID) [PMID 31536960]; NDUFS2 (BioGRID) [PMID 31536960]; NDUFS3 (BioGRID) [PMID 26344197, 31536960]; NDUFS5 (BioGRID) [PMID 31536960]; NDUFS7 (BioGRID) [PMID 31536960]; NDUFS8 (BioGRID) [PMID 26344197, 31536960]; NDUFV1 (BioGRID) [PMID 31536960]; NIPSNAP1 (BioGRID) [PMID 31536960]; NLRP3 (IntAct/BioGRID) [PMID 26496610]; NR2C2 (BioGRID) [PMID 30463901].
UQCRQ interacts with NR3C1 (BioGRID) [PMID 31182584]; NRG1 (BioGRID) [PMID 26186194]; NRP1 (BioGRID) [PMID 34709727]; OGDH (BioGRID) [PMID 31536960]; OPTN (IntAct/BioGRID) [PMID 20195357]; PDCD6IP (BioGRID) [PMID 26344197]; PDHA1 (BioGRID) [PMID 31536960]; PDHB (BioGRID) [PMID 26344197, 31536960]; PHB1 (BioGRID) [PMID 26344197, 31536960]; PHB2 (BioGRID) [PMID 31536960]; PML (IntAct/BioGRID) [PMID 26496610]; POLR2M (IntAct/BioGRID/HPRD) [PMID 16169070]; PPIA (BioGRID) [PMID 28514442]; PPIB (BioGRID) [PMID 28514442, 33961781]; PTGES2 (IntAct/BioGRID) [PMID 28514442, 33961781]; PTK6 (IntAct/BioGRID) [PMID 31980649]; RAB1A (BioGRID) [PMID 26344197]; RAB1B (BioGRID) [PMID 26344197]; RAB5IF (BioGRID) [PMID 31536960]; RAB7A (IntAct/BioGRID) [PMID 26496610]; RO60 (BioGRID) [PMID 26344197]; SCCPDH (BioGRID) [PMID 31536960]; SDHA (BioGRID) [PMID 26344197]; SFXN1 (BioGRID) [PMID 26344197]; SFXN3 (BioGRID) [PMID 26344197].
UQCRQ interacts with SGPL1 (BioGRID) [PMID 26344197]; SLC22A4 (BioGRID) [PMID 33961781]; SLC25A3 (BioGRID) [PMID 26344197]; SPPL2B (IntAct/BioGRID) [PMID 28514442, 33961781]; SSBP1 (BioGRID) [PMID 22939629]; STOML2 (BioGRID) [PMID 26344197]; SYT6 (BioGRID) [PMID 33961781]; TAF1 (BIND) [PMID 12808131]; TAGLN (IntAct) [PMID 32774160]; TFAM (BioGRID) [PMID 31536960]; TMCO1 (BioGRID) [PMID 26344197]; TMEM184A (BioGRID) [PMID 33961781]; TMEM248 (IntAct/BioGRID) [PMID 26496610]; TOMM22 (BioGRID) [PMID 26344197, 31536960]; TOMM40 (BioGRID) [PMID 31536960]; TOMM5 (BioGRID) [PMID 31536960]; TRABD (BioGRID) [PMID 26186194]; TRIM67 (BioGRID) [PMID 36215168]; TUBA1C (BioGRID) [PMID 33961781]; UFL1 (BioGRID) [PMID 32807901]; UQCR10 (IntAct/BioGRID) [PMID 19688755, 33961781]; UQCR11 (BioGRID) [PMID 22939629]; UQCRB (IntAct/BioGRID) [PMID 19688755, 26186194, 28514442, 33961781]; UQCRC1 (IntAct/BioGRID/HPRD) [PMID 15544925, 19688755, 28514442, 31536960, 33961781]; UQCRC2 (IntAct/BioGRID/HPRD) [PMID 15544925, 19688755, 26344197, 28514442, 31536960, 33961781].
UQCRQ interacts with UQCRFS1 (IntAct/BioGRID) [PMID 19688755, 26344197, 33961781]; UQCRH (IntAct/BioGRID/HPRD) [PMID 15544925, 28514442, 33961781]; VDAC2 (BioGRID) [PMID 26344197, 31536960]; VDAC3 (BioGRID) [PMID 31536960]; WIF1 (BioGRID) [PMID 33961781]; XRCC3 (IntAct/BioGRID) [PMID 26496610]; ZNF782 (BioGRID) [PMID 31536960]; ZRANB1 (BioGRID) [PMID 35944360].
UQCRQ is affected by Fe2S2 iron-sulfur cluster (IntAct) [PMID 10066163, 14681455, 16937356, 28844695].
UQCRQ is in a complex with CYC1 (IntAct) [PMID 10066163, 14681455, 16937356, 28844695]; MT-CYB (IntAct) [PMID 10066163, 14681455, 16937356, 28844695]; UQCR10 (IntAct) [PMID 10066163, 14681455, 16937356, 28844695]; UQCR11 (IntAct) [PMID 10066163, 14681455, 16937356, 28844695]; UQCRB (IntAct) [PMID 10066163, 14681455, 16937356, 28844695]; UQCRC1 (IntAct) [PMID 10066163, 14681455, 16937356, 28844695]; UQCRC2 (IntAct) [PMID 10066163, 14681455, 16937356, 28844695]; UQCRH (IntAct) [PMID 10066163, 14681455, 16937356, 28844695].